# Fusion of the left and right thalami

Organism: Homo sapiens
Source: Human Phenotype Ontology gene annotations

A developmental defect characterized by fusion of the left and right halves of the thalamus.

Genes with this phenotype in their diseases (5):
- FAAP100 (FA core complex associated protein 100): Fanconi anemia complementation group X (OMIM:621258, 1/3)
- DCC (DCC netrin 1 receptor): gaze palsy, familial horizontal, with progressive scoliosis, 2 (OMIM:617542, 2/3)
- TBC1D32 (TBC1 domain family member 32): Alsahan-Harris syndrome (OMIM:621307, 2/7)
- PTCH1 (patched 1): holoprosencephaly 7 (OMIM:610828, 1/8)
- EXOC2 (exocyst complex component 2): neurodevelopmental disorder with dysmorphic facies and cerebellar hypoplasia (OMIM:619306, 1/3)

Identifier: HP:0010664
Synonyms: Fused thalami; Undivided thalami
Parent terms: is a Abnormal thalamus morphology
